Gene set: PMC3240715__F3
Species: Homo sapiens
Database: Harmonizome dataset PFOCR Pathway Figure Associations 2023
Description: Molecular mechanisms of FGFR3 signaling in cartilage (Pathway Figure Optical Character Recognition, )
Study: PMC3240715
Link: https://pfocr.wikipathways.org/figures/PMC3240715__F3.html
Set type: pathway

Genes (11):
- CNP (2',3'-cyclic nucleotide 3' phosphodiesterase)
- FGFR3 (fibroblast growth factor receptor 3)
- FRS2 (fibroblast growth factor receptor substrate 2)
- GRB2 (growth factor receptor bound protein 2)
- IHH (Indian hedgehog signaling molecule)
- IL6 (interleukin 6)
- LIF (LIF interleukin 6 family cytokine)
- LIFR (LIF receptor subunit alpha)
- SOCS1 (suppressor of cytokine signaling 1)
- SOCS3 (suppressor of cytokine signaling 3)
- STAT3 (signal transducer and activator of transcription 3)
